# regulation of nervous system process

Organism: Homo sapiens
Source: Harmonizome dataset GO Biological Process Annotations 2023
Set type: biological process
Association: gene-biological process associations from curated gene annotations
Measurement: association by literature curation

Any process that modulates the frequency, rate or extent of a neurophysiological process, an organ system process carried out by any of the organs or tissues of neurological system. (Gene Ontology, GO_0031644)

Genes (19):
- AKAP9 (A-kinase anchoring protein 9)
- APP (amyloid beta precursor protein)
- BEGAIN (brain enriched guanylate kinase associated)
- CACNG5 (calcium voltage-gated channel auxiliary subunit gamma 5)
- CHRNA7 (cholinergic receptor nicotinic alpha 7 subunit)
- DLGAP1 (DLG associated protein 1)
- DLGAP2 (DLG associated protein 2)
- DLGAP3 (DLG associated protein 3)
- DLGAP4 (DLG associated protein 4)
- HTR2C (5-hydroxytryptamine receptor 2C)
- NOS3 (nitric oxide synthase 3)
- NPTX1 (neuronal pentraxin 1)
- NPTX2 (neuronal pentraxin 2)
- NPTXR (neuronal pentraxin receptor)
- ROCK2 (Rho associated coiled-coil containing protein kinase 2)
- SLC8A2 (solute carrier family 8 member A2)
- SLC8A3 (solute carrier family 8 member A3)
- TMEM108 (transmembrane protein 108)
- TYMP (thymidine phosphorylase)

Link: http://amigo.geneontology.org/amigo/term/GO_0031644
